Set: aortic aneurysm, abdominal
Species: Homo sapiens
Database: Harmonizome dataset GAD Gene-Disease Associations
Set type: disease
Association: gene-disease associations curated from genetic association studies
Measurement: genetic association by data aggregation from genome-wide association and other genetic association studies

Genes (20):
FBLN5, LRP1, NOS3, SERPINE1, HLA-DRB1, TGFBR2, MTHFR, TIMP2, IL1B, MMP9, MMP3, DAB2IP, IL10, TIMP1, AGT, AGTR1, IL6, XYLT1, TGFBR1, ACE
